GOBP_REGULATION_OF_VESICLE_FUSION
Homo sapiens, MSigDB 2026.2.Hs, GO biological process

regulation of vesicle fusion

Exact source: GO:0031338

Members (34):
RPH3A SYT2 SYT13 DOC2B ZNRF1 ZNRF2 RIMBP2 C2CD5 SYT7 RAB3A ABHD17A ABCA3 RPH3AL SYT5 STXBP1 ANXA2P2 CPLX4 SPHK1 ANXA2 DOC2A SYT8 PRRT2 SYT11 ANXA1 CPLX2
SNCA CPLANE2 SYT3 ANKRD27 CPLX1 SYT9 CPLX3 SYT4 SYT1
